Cell type: Astrocyte, White matter
Species: Mus musculus
Database: CellMarker 2.0
Cell Ontology: CL:0000127
Papers: Astrocyte layers in the mammalian cerebral cortex revealed by a single-cell in situ transcriptomic map. Nature neuroscience 2020 (PMID 32203496)
Tissue: White matter
Condition: normal

Marker genes (1):
- Gfap (glial fibrillary acidic protein): experiment (PMID 32203496)
